Transcription factor: PAX7 (paired box 7)
Species: Homo sapiens
Database: ChEA3 tissue library, skin
Content: genes co-expressed with the factor in samples of this tissue

Co-expressed genes (300):
AC243790.1, SIX6, CICP24, RP11-632K20.6, RETNLB, CTC-369M3.1, FGF21, TSPY8, SBK3, GPR139, ASB10, KCNK10, DUX4L52, FOXI2, MARK2P14, PABPC1P8, TUBA5P, RP11-81A1.8, RTP1, ENPP7P9, SIGLECL1, KLF2P3, RP11-1379J22.7, CAPNS1P1, SPAG11A,
TNP2, OR1P1, PROP1, RP11-529A4.12, AC079325.6, TSPY13P, RP11-88L20.1, IGHV1OR16-1, UBQLN1P1, CTD-2358C21.2, RP4-630C24.1, OR2A12, CTA-369K23.1, COX6B1P2, RP1-13D10.2, IGHD3-16, WFDC9, TSPY1, RP11-232A1.2, OPN1LW, C7orf33, AC016696.1, RP11-386M24.5, RP5-1014O16.1, CLUHP1,
RP5-1014O16.9, RP11-597A11.3, MTCO1P30, RPS12P10, REG1A, OR4A13P, OR8I1P, REG3A, RP11-627K11.5, AP005242.1, AC005626.3, RBMY2XP, RP11-399L7.3, TRPC6P1, RP11-688D15.2, SAGE4P, FEM1AP4, SLC25A20P1, ARAFP1, RP11-131M6.3, CELA1, RP11-294C11.7, OR10D5P, MTCO1P52, IL31,
HBBP1, MEP1AP4, VENTXP7, RP11-775E10.1, RP5-1025A1.2, IRF5P1, FKBP4P8, CEACAM20, CACNG3, OR5G1P, TSPY11P, RP11-432M8.5, RP11-203M5.6, RNASEH1P1, TBATA, RP11-8L8.1, RP11-598O8.1, RP11-393N21.1, RP11-747H12.1, ZNF847P, MTCO2P32, AC026369.1, MRPS16P2, PRR23D1, OR5J1P,
USP17L11, RP11-632K21.6, TRPC7, DMP1, CICP8, RPL6P5, AC017028.1, CTC-422A18.1, RP11-548K12.5, GP9, MMP26, AP000889.1, CD177P1, WASF1P1, PRR23D2, NANOS2, OR2T7, RP11-438O11.1, OR10C1, RPS29P26, OR2M5, ATP5F1AP4, OR5B2, LCNL1, PGBD4P1,
CEACAMP5, GRPEL2P3, CH507-9B2.2, OR13A1, RP1-202I21.3, PTBP1P, SIGLEC28P, AF146191.8, CRIPTOP5, SRMP1, MTND4P2, KRT18P16, RP11-361M10.3, RP11-14I2.2, LL22NC03-84E4.13, CDC14C, OR8D4, NBPF21P, AC136616.3, NXPE2P1, MC3R, PIP5K1B, YBX1P5, RP11-419N10.5, DUX4L16,
PHB1P20, MOXD2P, HTR6, CDK2AP2P2, RP11-146P2.1, IGHVIV-44-1, SLC29A4P2, TKTL2, CICP17, CTRB1, SALL1P1, IGKV2-23, RP3-369A17.2, RP3-406A7.1, LL22NC03-23C6.15, OR8K2P, HTR3C, RP11-147B8.4, GLDCP1, Z95704.3, RP11-670N15.2, RP11-12A20.8, CH507-254M2.6, AC026150.6, NDUFA3P6,
USP17L10, TLR9, CLUHP5, EFCAB8, RP11-310K10.1, GPR152, FAM90A24, ATP6V1G1P2, OR2L9P, AC018865.5, GABRB2, CTC-260E6.7, OR5T2, ABHD17AP8, SPANXN1, IMMP1LP3, CACNG2, CTB-60E11.11, RP11-478C6.1, RP11-665E10.1, LINGO4, GUCY2EP, IGKV1D-37, CTD-2557P19.4, ANHX,
IGHV3-76, VN1R32P, RP11-504E21.1, RBMY1A1, ITIH1, OR56A4, OPALIN, RP11-321E2.6, RP11-432M8.21, NPAP1P7, AC006335.6, ISM2, KRT125P, EVX1, OR6Y1, PPP1R10P1, CT476828.21, CT476828.5, TUBB7P, CIB3, TTTY25P, CTD-2267D19.7, MESP1, CCDC87, C20orf173,
REG3G, SHC2, OR2AE1, ACTN3, RP11-432M8.4, RP11-1236K1.8, RP11-812E19.12, RP11-960H2.1, ARF1P1, RP11-1315F8.2, CDY2B, TSPY12P, REG4, HEATR9, RP11-472G23.3, NBEAP1, RP1-298M8.1, RP11-45H22.1, TRBV15, RP11-91K8.4, IL25, IGKV2D-14, MUC2, AC018712.2, HNRNPA1P9,
RP11-293F5.8, RP11-40B20.1, RP11-368M16.6, ANKRD60, RHO, RP11-92C4.4, HNRNPA3P5, OR7E96P, NXPH3, MRPS31P1, NPBWR2, OR52Y1P, SLC15A5, OR7E93P, CA5AP1, CBLN2, GOLGA8Q, RP11-567B20.2, CDY7P, CKS1BP5, RP11-1100L3.4, CNBD1, PRSS29P, OR5AP2, OR5AN2P,
OR3B1P, RP11-274J2.1, BPIFA4P, RP11-134E15.1, FLRT1, AC079780.3, ALOX15P2, RP11-449D8.3, ZNRF2P2, ATG3P1, TEX14BP, MUC13, AC114755.3, OPN4, HLA-DPA3, AMHR2, OR2V1, RP11-97I14.1, OR13Z1P, PABPC1P6, RP11-420K14.2, IFNWP9, MAGEB6, NDUFA3P3, PGA4
